Set: Kidney-L2-Descending Thin Limb Type 2
Species: Homo sapiens
Database: Enrichr library Azimuth 2023
Set type: marker genes of a cell type
Resource: https://azimuth.hubmapconsortium.org/

Genes (9):
ADAMTS9-AS1, GALNT14, STOX2, MYO9A, LINC01320, OXR1, PKHD1, UNC5D, ITGB8
